Organism: Sus scrofa
Source: Gene Ontology annotations
Aspect: cellular component
Evidence codes: IBA biological aspect of ancestor; IEA electronic annotation; ISS sequence or structural similarity

Genes annotated directly (12):
- AURKA (aurora kinase A): is active in, IBA | located in, ISS; IEA
- DIAPH3 (diaphanous related formin 3): is active in, IEA
- DYNC2I1 (dynein 2 intermediate chain 1): colocalizes with, IBA; IEA
- DYNLT2B (dynein light chain Tctex-type 2B): colocalizes with, IEA
- INPPL1 (inositol polyphosphate phosphatase like 1): located in, IEA; ISS
- KIF11 (kinesin family member 11): colocalizes with, IEA | located in, IEA
- PKP4 (plakophilin 4): located in, ISS
- PSRC1 (proline and serine rich coiled-coil 1): colocalizes with, IBA
- SPAST (spastin): located in, IEA; ISS
- TPT1 (tumor protein, translationally-controlled 1): located in, IEA; ISS
- TPX2 (TPX2 microtubule nucleation factor): colocalizes with, IBA; IEA
- WDR73 (WD repeat domain 73): colocalizes with, IBA; IEA

Genes annotated directly: located in, IEA (76):
NIN, CDK5RAP2, RMDN2, KATNAL2, RALBP1, RGS14, TBCCD1, KATNA1, TUBGCP2, CUL3, CEP85, TOPORS, RAE1, CDC25B, RMDN3, BEX4, ALPK1, CETN1, RMDN1, NEK6, ABRAXAS2, CALM3, RASSF1, NUP62CL, CEP89,
AAAS, POC1B, NEK2, KANSL3, ZW10, TUBGCP3, POC1A, BCCIP, CDC20, UMOD, FAM110A, NUMA1, CEP104, LOC102165761, RAB11A, DDX11, NUDCD2, CFAP53, CFAP100, MCRS1, TTLL13, PPP2CA, VPS4B, GOLGA2, KATNB1,
TUBGCP5, NEK7, BRCC3, MAD1L1, TOPBP1, A0A4X1SYQ3, CTDP1, TUBGCP6, CDC14A, TUBGCP4, MAPKBP1, GPSM2, SBDS, NEDD9, BIRC6, DYNC1I1, CDC6, VPS4A, MAPRE1, ODF2, NUP62, PPP2CB, KATNAL1, DYNC1LI1, FBF1,
SGO1

Genes annotated directly: is active in, IBA | located in, IEA (16):
- ACADS (acyl-CoA dehydrogenase short chain)
- ANKRD53 (ankyrin repeat domain 53)
- CENPF (centromere protein F)
- CEP19 (centrosomal protein 19)
- CEP44 (centrosomal protein 44)
- CEP95 (centrosomal protein 95)
- CKAP5 (cytoskeleton associated protein 5)
- CSPP1
- DCTN1 (dynactin subunit 1)
- LATS1 (large tumor suppressor kinase 1)
- LATS2 (large tumor suppressor kinase 2)
- NEDD1 (NEDD1 gamma-tubulin ring complex targeting factor)
- PLK1 (polo like kinase 1)
- SPDL1
- UNC119 (unc-119 lipid binding chaperone)
- WDR62 (WD repeat domain 62)

Genes annotated directly: is active in, IBA (9):
- AURKB (aurora kinase B)
- CEP63 (centrosomal protein 63)
- TACC2 (transforming acidic coiled-coil containing protein 2)
- PLK3 (polo like kinase 3)
- TACC1 (transforming acidic coiled-coil containing protein 1)
- MTCL1 (microtubule crosslinking factor 1)
- A0A287AFW9
- ASPM
- PLK5 (polo like kinase 5 (inactive))

Further genes annotated to more specific terms (26):
- CEP250 (centrosomal protein 250)
- DLGAP5 (DLG associated protein 5)
- EMD (emerin)
- EML1 (EMAP like 1)
- FAM161A (FAM161 centrosomal protein A)
- GIT1 (GIT ArfGAP 1)
- HSF1 (heat shock transcription factor 1)
- IK (IK cytokine)
- KASH5 (KASH domain containing 5)
- KAT5 (lysine acetyltransferase 5)
- KIF20B (kinesin family member 20B)
- KLHL22 (kelch like family member 22)
- MAP10 (microtubule associated protein 10)
- MISP
- NPM1 (nucleophosmin 1)
- NSMCE1 (NSE1 homolog, SMC5-SMC6 complex component)
- NUBP2 (NUBP iron-sulfur cluster assembly factor 2, cytosolic)
- SACK1D (scaffolding CK1 anchoring protein D)
- SMC1A (structural maintenance of chromosomes 1A)
- SMC3 (structural maintenance of chromosomes 3)
- SMC6 (structural maintenance of chromosomes 6)
- SPAG5 (sperm associated antigen 5)
- STAG1 (STAG1 cohesin complex component)
- TNKS (tankyrase)
- TUBG2 (tubulin gamma 2)
- UBXN2B (UBX domain protein 2B)

GO term: spindle pole
Either of the ends of a spindle, where spindle microtubules are organized; usually contains a microtubule organizing center and accessory molecules, spindle microtubules and astral microtubules.
Identifier: GO:0000922
Parent terms: is a cellular anatomical structure; part of spindle
Child terms with annotated genes: polar microtubule (4); spindle pole centrosome (10); meiotic spindle pole (1); mitotic spindle pole (30)
